Organism: Saccharomyces cerevisiae S288C
Source: Gene Ontology annotations
Aspect: molecular function
Evidence codes: IDA direct assay; IMP mutant phenotype

Genes annotated directly (1):
- FPS1 (Fps1p): enables, IDA PMID:12486125; IDA PMID:7729414; IMP PMID:7729414; IDA PMID:8550015; 1 more

Further genes annotated to more specific terms (1):
- AQY3 (Aqy3p)

GO term: glycerol transmembrane transporter activity
Enables the transfer of glycerol from one side of a membrane to the other. Glycerol is 1,2,3-propanetriol, a sweet, hygroscopic, viscous liquid, widely distributed in nature as a constituent of many lipids.
Identifier: GO:0015168
Parent terms: is a carbohydrate transmembrane transporter activity; is a polyol transmembrane transporter activity
Child terms with annotated genes: glycerol channel activity (2)
